branchiootorenal syndrome 2
Mus musculus, Alliance of Genome Resources disease annotations

A branchiootorenal syndrome that has material basis in heterozygous mutation in the SIX5 gene on chromosome 19q13.32.

Identifier: DOID:0111424
Synonyms: BOR2
Parent terms: is a branchiootorenal syndrome
Evidence codes: IEA electronic annotation

Associated genes (1):
- Six5 (sine oculis-related homeobox 5): implicated via orthology, IEA based on SIX5 (Hsa)
